# CPXCR1 (CPX chromosome region candidate 1)

Organism: Homo sapiens
Source: ChEA3 tissue library, adipose
Content: genes co-expressed with the factor in samples of this tissue

Co-expressed genes (300):
CDRT15P2, RPP40P2, OR9K2, RP3-364H10.1, RP11-444K7.8, RAB11AP2, RPL30P6, ZYG11AP1, RP11-440D17.1, RP3-455E7.1, IGKV3D-34, C1QL1P1, DDX43P2, UBE2V1P12, RP11-453D21.1, GS1-383H3.6, AC006548.26, AC098592.6, RP11-74M13.3, RP11-428F18.2, REXO1L11P, RP11-776A13.4, BOD1P2, SLC25A6P1, SNRPEP8,
RP1-81D8.4, RP11-483E23.9, OR4A41P, POM121L13P, OR8J3, MTND3P24, NATP, RP11-46D6.4, ARL2BPP8, RP5-1193P9.2, RP11-554L12.2, RP11-421H10.2, RFPL4AP5, RP11-747I9.1, AC073143.1, DEFB106A, OR4A19P, RP5-905H7.4, EPPIN-WFDC6, RP11-169E6.3, LCE3B, RP11-767C4.1, RP11-380D15.2, HAUS8P1, RP11-10A14.8,
RP11-643N23.1, DUX4L31, FGFR3P6, OR5M4P, TSPY20P, COX5BP8, RP11-118G23.4, RP11-386D6.3, MYCLP2, PTP4A1P4, AC010468.3, MTHFD2P2, DEFB127, OR4A43P, RP11-313I2.13, RP1-32I10.11, AC114973.1, AC106883.1, RP11-80F22.16, AC005178.1, RP11-548K12.9, RP11-440L16.1, PGAM1P13, RP11-143E21.1, COX6B1P7,
CTD-2007F2.1, ARL2BPP5, KRTAP19-7, RP11-359P18.1, RP11-303G3.10, H2ACP1, CTD-2057J6.1, DEFA11P, AC103563.6, RP11-344N17.11, OR10AK1P, RP11-160K17.1, RP3-433G13.1, AC068135.1, RP4-655L22.5, RPL35AP22, AC098817.5, AC007967.2, OR5H14, RP11-716D19.1, MRPS21P2, ENPP7P13, RP11-476J6.1, AC005626.3, IGHV3-54,
OR8I1P, RFPL4AP7, RP11-100N3.2, RP11-107P7.1, RP11-468N14.1, FAM166AP9, DUX4L1, DUX4L2, DUX4L3, DUX4L5, DUX4L6, AC018696.4, CH17-333M13.2, RP11-31H15.2, DUXAP11, TRAV31, RP1-269O5.3, OR7A18P, APOOP3, CTD-2533K21.2, CYP2C56P, CTD-2526L21.2, CYP2C59P, AC009161.1, CTD-2027G2.1,
CTD-2151L9.2, CTD-2358C21.2, MTCYBP6, RP11-19P22.2, RP11-331O9.2, RP11-361A23.1, RP11-475F14.1, RP11-510N19.3, RP11-809F4.4, RPS29P26, SS18L2P2, RP11-434J24.3, RP11-175M2.1, NENFP3, RP13-577H12.3, HPRT1P3, RP4-630C24.1, RP11-464I4.1, RP4-663N10.3, MTATP6P30, RP5-901A4.5, CTD-2537L20.1, KRTAP25-1, AARS1P1, ABC8-43014700C16.1,
AC005042.1, AC006335.10, AC006499.9, AC007322.3, AC007322.5, AC007742.3, AC008622.1, AC009121.1, LINC03052, AC010086.5, AC010141.8, AC010154.2, AC010518.3, AC011380.1, AC012363.1, AC016734.1, AC017019.1, AC018902.1, AC022210.1, AC026449.1, AC055866.1, AC063956.1, AC063956.2, AC069157.1, AC069499.1,
AC073130.2, AC087651.1, AC091304.1, AC097463.2, AC098784.1, AC104581.1, AC105009.1, AC126407.1, AC127391.3, AF196972.10, AL049872.1, AL133475.1, AL135842.1, AL138751.1, AL158839.1, AL162426.1, AL356135.1, AP000350.7, AP001506.1, AP001888.1, BTG4P1, CDY12P, CDY13P, CDY15P, CDY19P,
CDY8P, CH17-184J24.2, CH17-184J24.3, CH17-184J24.4, CH17-184J24.5, CH17-220P3.1, CH17-220P3.2, CH17-220P3.3, CH17-223I5.1, CH17-223I5.7, CLUHP2, COX6CP8, CR759815.1, CR847794.1, CT476828.1, CT476828.10, CT476828.12, CT476828.13, CT476828.14, CT476828.15, CT476828.16, CT476828.17, CT476828.18, CT476828.19, CT476828.2,
CT476828.23, CT476828.24, CT476828.25, CT476828.3, CT476828.4, CT476828.6, CT476828.7, CT476828.8, CT476828.9, CT47A10, CT47A2, CT47A3, CT47A4, CT47A5, CT47A6, CT47A8, CT47A9, CTA-125H2.3, CTD-2031P19.4, CTD-2057D4.2, CTD-2194M22.1, CTD-2230M5.1, CTD-2526A2.6, CTD-3216D2.4, CU104787.1,
DASS-23B5.2, DAZ3, DEFB105B, DEFB106B, DEFB113, DEFB117, DNAJC19P3, DNM1P30, DUX4L10, DUX4L11, DUX4L12, DUX4L14, DUX4L15, DUX4L21, DBET, FABP5P13, FCF1P9, GNG5P1, GS1-309P15.3, GU182338.2, GU182343.7, GU182353.5, GU182354.3, GU182354.5, GU182355.5,
GU182358.3, GU182360.3, HLA-N, HSFY6P, HSFY7P, HSFY8P, IGHD1-1, IGHD1-14, IGHD1-20, IGHD1-26, IGHD1-7, IGHD1OR15-1A, IGHD1OR15-1B, IGHD2-21, IGHD2OR15-2A, IGHD2OR15-2B, IGHD3-16, IGHD3-22, IGHD4-11, IGHD4-17, IGHD4-23, IGHD4-4, IGHD4OR15-4A, IGHD4OR15-4B, IGHD5-12
